TG(20:3(5Z,8Z,11Z)/20:3(5Z,8Z,11Z)/22:5(4Z,7Z,10Z,13Z,16Z))
Homo sapiens, Harmonizome dataset HMDB Metabolites of Enzymes

Link: http://www.hmdb.ca/metabolites/HMDB51095
Set type: metabolite
Association: protein-metabolite associations by manual literature curation
Measurement: association by literature curation

Genes (34):
APOA1, APOA4, APOA5, APOB, APOC3, APOE, CD36, CEL, CES1, CETP, CPT1A, CPT1B, CPT2, DGAT1, DGAT2, LIPA, LIPC, LIPE, LIPF, LIPG, LPL, MGLL, MOGAT1, MOGAT2, MOGAT3,
MTTP, P4HB, PLB1, PNLIP, PNLIPRP1, PNLIPRP2, PNPLA3, PNPLA4, SLC27A1
